middle temporal gyrus, left, inferior bank of gyrus
Homo sapiens, Harmonizome dataset Allen Brain Atlas Adult Human Brain Tissue Gene Expression Profiles

Set type: tissue
Association: gene-tissue associations by differential expression of gene across tissues
Measurement: gene expression by microarray

High expression (7):
MGP PKD2L1 BHMT SLC22A9 NPPA PDZD2 LTK

Low expression (9):
PRRX1, HSBP1L1, DNAH3, CEL, PLAUR, FAM3B, RBM38, CLEC10A, PROM2
